establishment of protein-containing complex localization to telomere
Canis lupus familiaris, Gene Ontology annotations

The directed movement of a protein-containing macromolecular complex to a specific location in the telomeric region of a chromosome.

Identifier: GO:0097695
Synonyms: establishment of macromolecular complex localisation to telomere
Parent terms: is a establishment of localization; part of macromolecule localization
Aspect: biological process
Evidence codes: IEA electronic annotation

Genes annotated directly (1):
- ATM (ATM serine/threonine kinase): involved in, IEA
